Disease: ureteropelvic junction obstruction
Species: Homo sapiens
Database: Rat Genome Database disease ontology annotations
Description: A urinary tract obstruction characterized by a blockage at the renal pelvis where the kidney attaches to the ureter.
Identifier: DOID:0111145
Parent terms: is a congenital anomalies of the kidney and urinary tract; is a urinary tract obstruction
Child terms with annotated genes: congenital anomalies of the kidney and urinary tract 2 (4)
Evidence codes: IAGP association of genotype and phenotype

Genes annotated directly (6):
- BMP7 (bone morphogenetic protein 7): IAGP from ClinVar PMID:27657687
- IGDCC4 (immunoglobulin superfamily DCC subclass member 4): IAGP from ClinVar
- MAN2B1 (mannosidase alpha class 2B member 1): IAGP from ClinVar PMID:16199547
- ROBO2 (roundabout guidance receptor 2): IAGP from ClinVar PMID:25741868
- SPTBN4 (spectrin beta, non-erythrocytic 4): IAGP from ClinVar
- TBL1X (transducin beta like 1 X-linked): IAGP from ClinVar PMID:22050706

Further genes annotated to more specific terms (4):
- BMP4 (bone morphogenetic protein 4)
- MMP9 (matrix metallopeptidase 9)
- TIMP1 (TIMP metallopeptidase inhibitor 1)
- TBX18 (T-box transcription factor 18)
